systemic mastocytosis
Homo sapiens, Rat Genome Database disease ontology annotations

A group of disorders caused by the abnormal proliferation of MAST CELLS in a variety of extracutaneous tissues including bone marrow, liver, spleen, lymph nodes, and gastrointestinal tract. Systemic mastocytosis is commonly seen in adults. These diseases are categorized on the basis of clinical features, pathologic findings, and prognosis.

Identifier: DOID:349
Synonyms: SMCD - systemic mast cell disease; systemic mast cell disease; Systemic Mast-Cell Diseases; systemic mastocytoses; systemic tissue mast cell disease
Parent terms: is a mastocytosis
Child terms with annotated genes: SM-AHNMD (1)
Evidence codes: EXP inferred from experiment; IAGP association of genotype and phenotype

Genes annotated directly (2):
- KIT (KIT proto-oncogene, receptor tyrosine kinase): EXP from CTD PMID:16597595; IAGP from ClinVar
- HMOX1 (heme oxygenase 1): EXP from CTD PMID:17420286

Further genes annotated to more specific terms (1):
ASXL1
